Organism: Homo sapiens
Source: miEAA, miRTarBase mature

microRNAs (24):
- hsa-miR-1827
- hsa-miR-1915-3p
- hsa-miR-3177-3p
- hsa-miR-3609
- hsa-miR-3622a-5p
- hsa-miR-3942-5p
- hsa-miR-4316
- hsa-miR-4433a-5p
- hsa-miR-4433b-5p
- hsa-miR-4703-5p
- hsa-miR-4726-3p
- hsa-miR-548aa
- hsa-miR-548ah-5p
- hsa-miR-548ap-3p
- hsa-miR-548az-5p
- hsa-miR-548n
- hsa-miR-548t-3p
- hsa-miR-548t-5p
- hsa-miR-564
- hsa-miR-5692a
- hsa-miR-634
- hsa-miR-6764-5p
- hsa-miR-6840-3p
- hsa-miR-95-5p

microRNA set: ATP6V0B
